Neuromyelitis Optica
Homo sapiens, Harmonizome dataset DisGeNET Gene-Disease Associations

A central nervous system disease characterized by acute neuritis located_in eye and demyelination located_in optic nerve and located_in spinal cord. (Human Disease Ontology, DOID_8869)

Link: https://www.disgenet.org/browser/0/1/0/C0027873
Set type: disease
Association: gene-disease associations curated from genetic association studies
Measurement: genetic association by data aggregation from genome-wide association and other genetic association studies

Genes (159):
PTX3, ACE, IRF5, ACE2, LGR6, CCL3, ALB, IL36A, MRGPRX3, IL25, MRGPRX1, SULT1A3, CISH, IL22, IFNAR2, MRGPRX4, IL1B, IL16, GPC5, CD40LG, TNF, GTF2IRD1, HLA-DRB1, CD19, HLA-DPA1,
AGT, PIK3CD, NFKB2, CD55, ABCG2, HLA-DQB1, CCL13, HSPA5, STAT4, CCR3, CADM1, MOG, IL17A, SART3, CYP7A1, TLR2, IL6, CCL11, OAS3, HP, CXCL13, AQP4, PRDM1, EPO, TAFA5,
ABCC4, GTF2I, COX8A, HLA-DPB1, PIK3CA, SLC26A5, AQP1, IL21, HLA-DQA1, IL31, CD27, IL10, TLR4, QKI, CCL2, SPP1, CYP27B1, RBM45, MINDY4, ANGPT1, CFH, TPX2, IL6R, CFHR1, BCL2,
IL2RA, ATG5, CXCR2, RASL12, OXER1, SULT1A4, FZD4, MIP, HLA-G, CLU, IL7R, FUT4, CCL19, CD59, CST3, HLA-DRB3, MYDGF, GPR151, AGTR2, AMH, PLXNA2, CCL7, IL15, EIF3K, LPAR3,
IFNB1, LAMC2, S100B, TGFB1, MSC, IFI30, CH25H, IL33, IL9, PMEL, CD58, TSPAN33, IL4, PTPN22, TNFSF4, TEK, IL7, GRN, GPRC6A, CRP, CCL26, MMP9, CD68, GFAP, UBC,
TNFRSF1A, IL19, ASCC2, TLR9, CSAD, HMGB1, RGMA, OPA1, MPO, PIK3CB, FCRL3, SLC1A2, MS4A1, TNXB, CSF2, FOXP3, NEFL, TPMT, SERPING1, CD163, FCGR3A, TNFSF13B, TIMP1, CD274, TGFBI,
PIK3CG, MBP, KRT20, CUX1, SND1, BDNF, SDC1, CD40, IRF8
